# hsa-miR-486-5p

Organism: Homo sapiens
Source: Harmonizome dataset TargetScan Predicted Nonconserved microRNA Targets
Set type: microRNA
Association: target gene-microRNA associations predicted using nonconserved miRNA seed sequences
Measurement: association by computational motif search

Genes (246):
CCDC91, SLC10A7, C19orf73, SLC6A4, FAHD1, SLC38A1, MUC17, MATN2, LOC100505549, PGRMC1, NEK2, PYCR2, MRPL47, DBF4, ASZ1, MXI1, MCMDC2, PDZRN3, ATP5MJ, TRNT1, LCE3E, ANXA13, TRIM36, TRIM10, TM4SF20,
SIRT1, CRLS1, GNRHR, CD247, CDKN2B, BCAS2, EMP1, RBM41, LINGO4, ADAMTS19, RCOR3, MRPL2, BTAF1, FAM217B, BIRC6, NLRP1, DCAF10, NUDCD1, CSTF1, CAPN7, UBXN10, WSCD1, NCKAP5, TRMT9B, CPAP,
BOLL, SERPINE1, WDFY3, SLC35D4, AK2, USH2A, SEC22C, KCNK6, ULK2, ZNF418, PRELID3A, DHFR, BLTP2, PDGFC, ZNF331, CEMIP, FAM161B, GOLPH3, MAPKAP1, PSEN1, FGF7, LTBP2, TMEM67, F9, CCSER1,
STX18, ZNF37A, UBASH3B, GPR78, VPS37B, AQP11, DHFR2, PPP1R16A, SLC35A4, MAGEE2, ZNF257, LRRC25, OTOF, ADAMTSL1, TMCO4, DENND2B, PPM1B, SCNN1B, MRAS, ITGB5, RELT, EHHADH, GPKOW, ABTB3, CNTN4,
PTOV1, LMTK2, MTCH1, DNAJB6, C3orf62, CAMK2N1, PHLDA1, ATP13A3, ISCA1, THRB, SOAT2, BAALC, PDHB, CSTPP1, LIMD1, STK26, PIK3AP1, PARP2, PIGT, TTC31, CEP85L, CTNS, ITGBL1, NLRC3, JCAD,
PHIP, VTI1A, PLA1A, EXOC8, NEUROD6, PNMA5, ATG2B, SACK1D, SYNJ2BP-COX16, CREBL2, C16orf90, KCNH8, FOXP1, COX16, ABTB2, MOXD1, HHAT, LSM8, RFC2, CBFB, UBE2N, INO80E, GOLM2, COL21A1, RALGPS2,
BTBD3, RBIS, ALDH1L2, SPTA1, S1PR4, TBC1D8B, SLC44A2, RASSF5, UTP15, RBM7, VWA8, FUNDC2, ID4, LSM5, APBB1IP, UVSSA, DNAJC9, CCN4, RBAK, CERT1, TNFSF4, JRKL, PDLIM3, CLN5, TRIM35,
TUSC3, SLC41A2, WSB1, CYP27C1, GINS1, BACE2, NUDT11, CNKSR1, CIDEB, RGS4, FKTN, CLMN, CADM1, TMEM186, ZNF208, CYB5R4, SPAG17, SLC7A2, SYPL1, FRMD6, FGF13, F2R, ELMOD2, RBBP6, EFNA1,
TPM3, LSM11, CNNM4, VANGL1, TCF4, XPC, MAFA, SLC9B1, TMEM101, DNMT3A, UBE2E1, FMO2, ZNF879, BUB1B, VSIG1, C19orf12, CCR5, KIAA0408, ZSCAN26, FBXL14, MDH1, CSNK2A1, EEF1AKMT2, NOL10, ZNF367,
ZNF781, ZNF41, FCGR2B, MTCL3, AKR7L, SCG2, HCN1, DNAJC19, PDP1, MYOC, DYNLL1, DACT1, TEK, BPTF, MUC20, PSRC1, FBXO44, FBLIM1, AKAP13, CNTNAP4, NUDT13

Link: http://www.targetscan.org/cgi-bin/targetscan/vert_70/targetscan.cgi?mirg=hsa-miR-486-5p
